Factor: ZNF20 (zinc finger protein 20)
Species: Homo sapiens
Database: GTRD 20.06
Method: at least one ChIP-seq meta-cluster of the factor in the promoter, -1000 to +100 bp from the transcription start site

Bound genes (6):
ITPKC, GINS4, LMBRD2, SKP2, ZNF546, COQ8B
